Organism: Mus musculus
Source: CellMarker 2.0
Tissue: Mandibular alveolar bone
Condition: normal

Marker genes (1):
- Cd3g (CD3 antigen, gamma polypeptide): experiment (PMID 33723232)

Cell type: T cell, Mandibular alveolar bone
Cell Ontology: CL:0000084
Papers: Mapping the immune microenvironment for mandibular alveolar bone homeostasis at single-cell resolution. Bone research 2021 (PMID 33723232)
